autosomal recessive nonsyndromic hearing loss 67
Homo sapiens, GenCC gene-disease validity submissions

Identifier: MONDO:0012460

Genes (1):
- LHFPL5 (LHFPL tetraspan subfamily member 5): strong (autosomal recessive, Labcorp Genetics (formerly Invitae)) PMID:251480 PMID:251488; strong (autosomal recessive, G2P) PMID:16459341 PMID:16752389; strong (autosomal recessive, PanelApp Australia) PMID:15905332 PMID:16459341
